Organism: Drosophila melanogaster
Source: FlyEnrichr library GO Biological Process GeneRIF
Set type: genes linked to the term through PubMed papers that mention both

Genes (31):
- sav (salvador)
- Sik2 (Salt-inducible kinase 2)
- san (separation anxiety)
- Skp2 (S-phase kinase-associated protein 2)
- p53 (p53)
- e(r) (enhancer of rudimentary)
- BRWD3 (BRWD3)
- vtd (verthandi)
- N (Notch)
- Rel (Relish)
- ago (archipelago)
- dl (dorsal)
- EcR (Ecdysone receptor)
- AGO1 (Argonaute-1)
- Smurf (SMAD specific E3 ubiquitin protein ligase)
- Sik3 (Salt-inducible kinase 3)
- dap (dacapo)
- Hira (hira)
- CycE (Cyclin E)
- hpo (hippo)
- mei-41 (meiotic 41)
- tefu (telomere fusion)
- brm (brahma)
- wts (warts)
- Myc (Myc)
- yem (yemanuclein)
- dac (dachshund)
- slmb (supernumerary limbs)
- puff (puff)
- pros (prospero)
- pzg (putzig)

Gene list: negative regulation of cell cycle (GO:0045786)
